nucleoside triphosphate catabolic process
Xenopus laevis, Gene Ontology annotations

The chemical reactions and pathways resulting in the breakdown of a nucleoside triphosphate, a compound consisting of a nucleobase linked to a deoxyribose or ribose sugar esterified with triphosphate on the sugar.

Identifier: GO:0009143
Synonyms: nucleoside triphosphate breakdown; nucleoside triphosphate catabolism; nucleoside triphosphate degradation
Parent terms: is a catabolic process; is a nucleoside triphosphate metabolic process
Aspect: biological process
Evidence codes: IEA electronic annotation

Genes annotated directly (3):
- itpa.S (inosine triphosphatase S homeolog): acts upstream of or within, IEA
- dctpp1.L (dCTP pyrophosphatase 1 L homeolog): acts upstream of or within, IEA
- itpa.L (inosine triphosphatase L homeolog): acts upstream of or within, IEA
